Organism: Macaca mulatta
Source: Gene Ontology annotations
Aspect: molecular function
Evidence codes: IBA biological aspect of ancestor; IEA electronic annotation

Genes annotated directly (2):
- ORC2: enables, IEA; IBA
- ORC4: enables, IBA; IEA

Genes annotated directly: enables, IBA (7):
- MCM10
- CDC45 (cell division cycle 45)
- ORC1
- POLA1 (DNA polymerase alpha 1, catalytic subunit)
- ORC5
- ORC3
- CDC6 (cell division cycle 6)

Genes annotated directly: enables, IEA (6):
- DDX11 (DEAD/H-box helicase 11)
- DHX9 (DExH-box helicase 9)
- GRWD1 (glutamate rich WD repeat containing 1)
- KAT7 (lysine acetyltransferase 7)
- MCM2 (minichromosome maintenance complex component 2)
- MCM5 (minichromosome maintenance complex component 5)

GO term: DNA replication origin binding
Binding to a DNA replication origin, a unique DNA sequence of a replicon at which DNA replication is initiated and proceeds bidirectionally or unidirectionally.
Identifier: GO:0003688
Parent terms: is a sequence-specific double-stranded DNA binding
